# Bronchial Ciliated (id:73)

Organism: Homo sapiens
Source: Enrichr library HuBMAP ASCT plus B augmented w RNAseq Coexpression
Set type: marker genes of a cell type
Resource: https://hubmapconsortium.github.io/ccf-asct-reporter/

Genes (97):
- AGR2 (anterior gradient 2, protein disulphide isomerase family member)
- AGR3 (anterior gradient 3, protein disulphide isomerase family member)
- AK7 (adenylate kinase 7)
- AK8 (adenylate kinase 8)
- AKAP14 (A-kinase anchoring protein 14)
- ANKRD66 (ankyrin repeat domain 66)
- AQP5 (aquaporin 5)
- BPIFA1 (BPI fold containing family A member 1)
- C11orf97 (chromosome 11 open reading frame 97)
- C1orf87 (chromosome 1 open reading frame 87)
- C6orf118 (chromosome 6 open reading frame 118)
- CAMSAP3 (calmodulin regulated spectrin associated protein family member 3)
- CAPN13 (calpain 13)
- CAPN9 (calpain 9)
- CAPSL (calcyphosine like)
- CCDC33 (coiled-coil domain containing 33)
- CCNO (cyclin O)
- CD164L2 (CD164 molecule like 2)
- CDS1 (CDP-diacylglycerol synthase 1)
- CETN2 (centrin 2)
- CFAP126 (cilia and flagella associated protein 126)
- CFAP144 (cilia and flagella associated protein 144)
- CFAP263 (cilia and flagella associated protein 263)
- CFAP276 (cilia and flagella associated protein 276)
- CFAP43 (cilia and flagella associated protein 43)
- CFAP47 (cilia and flagella associated protein 47)
- CFAP52 (cilia and flagella associated protein 52)
- CFAP53 (cilia and flagella associated protein 53)
- CFAP57 (cilia and flagella associated protein 57)
- CFAP65 (cilia and flagella associated protein 65)
- CFAP73 (cilia and flagella associated protein 73)
- CFAP77 (cilia and flagella associated protein 77)
- CFAP90 (cilia and flagella associated protein 90)
- CFAP99 (cilia and flagella associated protein 99)
- CGN (cingulin)
- CIMAP3 (ciliary microtubule associated protein 3)
- CIMIP1 (ciliary microtubule inner protein 1)
- CIMIP6 (ciliary microtubule inner protein 6)
- CLDN3 (claudin 3)
- DNAAF19 (dynein axonemal assembly factor 19)
- DNAAF3 (dynein axonemal assembly factor 3)
- DNAH5 (dynein axonemal heavy chain 5)
- DNAI1 (dynein axonemal intermediate chain 1)
- DRC1 (dynein regulatory complex subunit 1)
- DRC10 (dynein regulatory complex subunit 10)
- DYNLRB2 (dynein light chain roadblock-type 2)
- EPPIN-WFDC6 (EPPIN-WFDC6 readthrough)
- FAM187A (family with sequence similarity 187 member A)
- FOXJ1 (forkhead box J1)
- GAS2L2 (growth arrest specific 2 like 2)
- IL20RA (interleukin 20 receptor subunit alpha)
- KLHDC9 (kelch domain containing 9)
- LRRC10B (leucine rich repeat containing 10B)
- LRRC23 (leucine rich repeat containing 23)
- LRRC46 (leucine rich repeat containing 46)
- LRRC73 (leucine rich repeat containing 73)
- LRRIQ1 (leucine rich repeats and IQ motif containing 1)
- MAL2 (mal, T cell differentiation protein 2)
- MAP3K19 (mitogen-activated protein kinase kinase kinase 19)
- MAPK15 (mitogen-activated protein kinase 15)
- MORN5 (MORN repeat containing 5)
- MS4A8 (membrane spanning 4-domains A8)
- MSMB (microseminoprotein beta)
- NME5 (NME/NM23 family member 5)
- OR7E14P (olfactory receptor family 7 subfamily E member 14 pseudogene)
- OSCP1 (organic solute carrier partner 1)
- OVOL2 (ovo like zinc finger 2)
- PIERCE1 (piercer of microtubule wall 1)
- PRR15 (proline rich 15)
- RHOV (ras homolog family member V)
- RIBC1 (RIB43A domain with coiled-coils 1)
- RIIAD1 (regulatory subunit of type II PKA R-subunit domain containing 1)
- RSPH1 (radial spoke head component 1)
- SCGB1A1 (secretoglobin family 1A member 1)
- SCGB2A1 (secretoglobin family 2A member 1)
- SOWAHB (sosondowah ankyrin repeat domain family member B)
- SPAG6 (sperm associated antigen 6)
- SPDEF (SAM pointed domain containing ETS transcription factor)
- SPEF1 (sperm flagellar and cilia associated 1)
- SPMIP6 (sperm microtubule inner protein 6)
- STOML3 (stomatin like 3)
- TEKT1 (tektin 1)
- TEKT2 (tektin 2)
- TEX26 (testis expressed 26)
- TMEM125 (transmembrane protein 125)
- TMEM190 (transmembrane protein 190)
- TMEM231 (transmembrane protein 231)
- TMEM61 (transmembrane protein 61)
- TSNAXIP1 (translin associated factor X interacting protein 1)
- TSPAN1 (tetraspanin 1)
- TTC29 (tetratricopeptide repeat domain 29)
- TUBB4B (tubulin beta 4B class IVb)
- VWA3A (von Willebrand factor A domain containing 3A)
- WDR38 (WD repeat domain 38)
- WFDC2 (WAP four-disulfide core domain 2)
- WFDC6 (WAP four-disulfide core domain 6)
- ZBBX (zinc finger B-box domain containing)
